Organism: Homo sapiens
Source: Probes & Drugs

Targets (6):
- CAWG_05553: cellular pActivity 6.02
- CRHBP (corticotropin releasing hormone binding protein): biochemical pActivity 4.85
- CRHR2 (corticotropin releasing hormone receptor 2): biochemical pActivity 4.85
- FBXO3 (F-box protein 3): biochemical pActivity 4.6
- KMT2A (lysine methyltransferase 2A): biochemical pActivity 4.6
- MEN1 (menin 1): biochemical pActivity 4.6

Compound: PD227411
